Organism: Sus scrofa
Source: Gene Ontology annotations
Aspect: molecular function
Evidence codes: IBA biological aspect of ancestor; IEA electronic annotation

Genes annotated directly (2):
- VEGFC: enables, IBA; IEA
- VEGFD: enables, IEA

GO term: vascular endothelial growth factor receptor 3 binding
Binding to a vascular endothelial growth factor receptor 3.
Identifier: GO:0043185
Synonyms: fms-like-tyrosine kinase (Flt)-4 binding; VEGF receptor 3 binding; VEGFR 3 binding
Parent terms: is a vascular endothelial growth factor receptor binding
